# Bartter syndrome type 1

Organism: Homo sapiens
Source: Orphanet rare diseases and associated genes

Associated genes (1):
- SLC12A1 (solute carrier family 12 member 1): disease-causing germline mutation(s), PMID:28095294

Identifier: ORPHA:620217
Parent terms: is a Bartter syndrome; is a Rare disorder potentially indicated for kidney transplant
